Set: k13
Species: Homo sapiens
Database: Harmonizome dataset GeneRIF Biological Term Annotations
Set type: biological term
Association: gene-biological term associations from literature-supported statements describing functions of genes
Measurement: association by literature curation

Genes (15):
AKT1, KCND3, RNF168, PLG, RELB, KRT4, TP53, CHUK, MAP3K7, KRT13, NFKB1, TRAF6, SELE, FASLG, TNFAIP3
